# GGGUUCC

Organism: Mus musculus
Source: miEAA, miRBase Seed family mature

microRNAs (1):
mmu-miR-23a-5p
